TBX21 (T-box transcription factor 21) (part 5 of 6)
Homo sapiens, GTRD 20.06

Method: at least one ChIP-seq meta-cluster of the factor in the promoter, -1000 to +100 bp from the transcription start site

Bound genes, continued:
HYCC2, ENSG00000259080, AP005482.2, IKBKG, WDR1, ENSG00000274845, PCF11, FAM111B, SSU72, CTNNA3, ENSG00000238344, PPP4R3B, SNX29, ENSG00000260498, COASY, CCN4, IGHV3-63, APH1A, ADARB2, SRXN1, AMBRA1, MIR5695, KCTD20, ZNF329, TMEM184B-AS1,
AC099508.1, EPS15-AS1, AL135923.1, BSX, AC009041.1, LTB, ALG1L2, PVRIG, LOC107986277, OASL, SUCLG2-DT, PAK1IP1, SMAD2, RNU5A-1, DLX2-DT, FRG1HP, MOGAT2, ENSG00000253669, ABCC12, SAP30-DT, ZNF426, FZD8, KRR1, KDM1B, AL160004.1,
ZNF320, NFYB, LIN37, BMP6, ENSG00000233008, PTP4A1, PRKAB1-AS1, SPNS2, LEMD3, TAOK1, VMP1, TCF7L2, VIM, ANKS3, AC016745.2, KLRB1, MCAM, SLC30A6-DT, PTPRG-AS1, NOXA1, ENSG00000267318, ARF4, GBP5, ENSG00000225675, AC092279.1,
TLDC2, KCNN4, SRP14, ENSG00000260173, RAB3IL1, ABHD17B, NUDT19, TLE1-DT, NUP35, AC104758.5, MAP3K9-DT, ZNF497, CHMP2B, FRMD6-AS1, ENSG00000203546, NPHP1, GEN1, XCL1, ENSG00000229201, TRIM34, LOC124905134, MRPL55, H4C13, ENSG00000226864, ITFG1,
AL136982.7, RMND1, HLA-DRB1, RPL10, RPS25P7, BAG5, ESYT2, TRGC2, HACL1, TAL2, MIRLET7G, FCHO2, ATF6-DT, PFKL, PRMT5-DT, LOC100287290, YIPF3, DNLZ, RAB11FIP2, GNA13, DGCR6L, FST, CYBC1, TPH2, RGL2,
TIMM9, METAP1D, PLAUR, EPS15L1, AC211476.2, FHOD3, AL139099.4, RNU6-92P, FKBP15, SMDT1, ITGB1, TTC23L-AS1, CDPF1, MRGBP, PRAME-AS, IGF1, SRPRA, CEP95, AC010273.2, ANKRD6, AGA, ACP2, PSMD7-DT, SNHG32, ENSG00000256861,
ACTR1A, ENSG00000272410, RNU4-9P, ENSG00000269303, ASCC1, COQ9, FAM120B, PPFIBP1, ZNF420, FUNDC2, AC005786.2, ANXA3, LOC124904048, ENSG00000240050, FNDC11, TREX1, CCDC40, CIAO2B, TBILA, ANXA2, TMEM106A, PFN1, SCUBE1, DPY19L3, DSCAML1,
WDR37, OXA1L, BMAL2, SLC9B2, BRSK2, ENSG00000224220, ENSG00000139323, AC011939.2, GPR155, ENSG00000239911, MIS12, DMPK, ENSG00000279908, EML6, ZNF610, GUF1, TRAJ61, SLC1A4, UBE3D, ENSG00000259747, PDCD6, TKFC, GALNT3, TPI1, DMGDH,
MRPS9, FAAH2, ACSL3, RIC3, FAM229B, SEMA4A, DGAT1, HCST, ENSG00000260735, TRAM2-AS1, CIT, RMP64, NCAM1-AS2, CEP112, H3C9P, UHRF2, HS3ST3B1, MORC2, ENSG00000254779, AC114271.1, NBR1, LOC124901582, HIBADH, ANTXR2, USP30,
PFKFB3-AS1, MINCR, WRN, ZNF710, CARHSP1-DT, IDI1, ENSG00000260641, ENSG00000227745, XYLT2, BET1, TBC1D8B, CFLAR, PXMP2, MRTFB, HAGH, GLDC, LINC01990, AC007349.4, SNORD1B, IFI6, MIB1, LOC105371083, DVL2, ENSG00000229666, HIF1A,
POT1, KIAA1958, KLF2, ENSG00000267532, TSN, RUSF1, ANAPC4, ARMC9, PDCD2, OPA1, HINT2, UBQLN1-AS1, C17orf114, ENSG00000255299, RGL1, POLR3C, ZNF658, GPALPP1, RFX2, DPH1, AL050403.2, HAPLN3, PBX3, AC004067.1, TIMM29,
PROSER1, CD46, C19orf12, SLC38A2-AS1, CD96, LMNB2, WTAP, NDUFA6-DT, RPAIN, RUFY4, NRBP1, FBLN1, FYRD1, VPS9D1, FRMD4B, DDIAS, TFAP2A, TRPM8, IDH3G, NRF1, AL360268.1, DRC10, IFRD1, LYRM7, NEGR1,
ENSG00000271991, MTOR, SFMBT1, TNFRSF4, GEMIN6, CLDN6, GALE, FOXL2NB, GPR34, AF230666.1, ENSG00000277035, ENSG00000232298, EPC1, ATP5ME, YKT6, RAB11B, PGBD4, LINC00471, XAF1, RBM34, RNU2-24P, CLU, ACP6, 5S_rRNA, MTCO3P47,
PLEKHG1, DNAJC6, KIAA1614, LOC102723324, TOMM34, LRRC47, SNHG19, UBALD2, KCNK5, WDR11-DT, SNAP47, TATDN3, PIM1, HS2ST1, TWF2, MRM3, SCAMP5, EBNA1BP2, FXR1, BAG1, ENSG00000240063, ZNF57, AC073263.2, EOLA2-DT, ZNF789,
TONSL, RNF103-CHMP3, HNRNPF, CCT3, ABRACL, POLR2J, CCDC140, PMPCB, PRH1-PRR4, TUSC2, SNORD55, SAAL1, MTMR4, ARIH2OS, INKA2-AS1, TRAK2, UBE2Z, INSIG1-DT, SYT5, ENSG00000255568, KDM3B, PCNX3, B3GNT2, PIK3CD-AS1, ENSG00000227710,
GMCL1, REPS1, EID2, ENSG00000249249, MIA2-AS1, SYNJ2BP-COX16, OCIAD1, ENSG00000215067, TNFSF8, ENSG00000259279, TRIM44, UBE2S, HSD52, NID2, CTIF, IL21R, WDR74, GNPAT, FANCE, POLA2, SERPINB8, GSPT2, LTBP4, ICE2, ARHGEF6,
SLC35F1, TTI1, ENSG00000215811, BHLHE40-AS1, LINC01781, ENSG00000270282, SF1, HRH4, TAFAZZIN, ARHGAP15, ELP4, FDPS, ADGRG1, SMYD2, ENSG00000177337, KCNJ11, ENSG00000259171, ENSG00000215006, ENSG00000267321, PTRH2, RPSAP31, LOC101926964, ENSG00000271938, LINC00896, ZNF718,
TTL, ERP44, TTC16, COX17, ZNF382, MAMLD1, H3C12, OSBPL8, ENSG00000152926, ABCC10, ENSG00000272384, ZNF543, SNHG15, CSNK1G1, RNU4-26P, SPATA1, PLEKHF2, TSPOAP1-AS1, ORMDL1, RLIM, SLC39A6, IL15, DYNLL2-DT, RN7SKP92, ENSG00000231856,
SDE2, AC110769.2, TBC1D16, VKORC1, CDIP1, EEPD1, HUWE1, ENSG00000236269, NDUFAF5, ZNF70, WDR62, MPST, CENPBD1P, AP001107.3, LCMT1, TNPO2, SOX6, ALG6, CCDC12, MND1, LRRC4, ENKUR, EED, CPSF7, STPG1,
YTHDF1, POLRMT, NEDD1, ENSG00000279250, ZNF507, LOC101929488, ENSG00000283263, ACAD9, ENSG00000251131, UBE2D2, TMEM79, FNDC3B, NRBP2, PHACTR2P1, TCF24, ZNF8, NT5M, LARGE1, TCF4, OSBPL6, VAV1, EXTL3-AS1, TMEM67, DEPDC4, EMSY,
ABTB3, RNU6-560P, SUCLG2, AC093503.1, ENSG00000273217, UNC93B1, ALOX12B, SMARCC1, BMS1, NPC2, CTSD, BMS1P1, ENSG00000203709, HACE1, CCDC24, ENSG00000253390, MYH10, DHX35, CHCT1, SNX15, REL, ENSG00000244513, HSD17B12, CCDC196, RAD51B,
SELENOI, RASSF2, SLA, LINC01970, CTTN, TRBV27, NKD1, MTND2P7, AL031056.1, BUB1, USP32P1, CENPT, NCAPG, ENSG00000228839, RRM1, SPPL3, FIGNL1, MGST3, ANKRD28, LINC00954, AHCTF1, ANAPC7, SP110, STXBP2, MOB3C,
ARNT, CLPTM1, UBAC1, ZNF511, ENSG00000280893, NAGK, NSUN5, RNU6ATAC40P, EPHA1-AS1, CDK5RAP2, ENSG00000269107, AC010761.2, RTP4, SPEG, CASP6, USP31, TESK2, ENSG00000242444, ZC3H7B, ANP32A, HERPUD2-AS1, TMEM63B, RABGGTB, ENSG00000279176, ENSG00000238045,
CAMK2N1, PHF1, UBE2A, ZBED3, ENSG00000100101, GPX7, ENSG00000235988, RIMKLB, TULP3, RRM2B, STIL, PPFIA4, LOC124902769, DNAJC25, RPL32P3, MIR6813, CCDC102B, FKTN-AS1, TBC1D15, IFT140, IRF9, IGF2BP2, ECE2, DICER1-AS1, ENSG00000237980,
ABHD17A, CERS2, GOLGA8A, AC104123.1, ENSG00000275693, RNU6-643P, HYAL3, PIBF1, ENSG00000270069, ZNF491, ZSWIM5, AC239799.1, OR4K8P, AC008763.1, TMUB1, KCNQ1OT1, SLC30A7, CHSY1, KIF21A, MEIS2, GGA1, ENSG00000251445, HSD3B7, AC007656.2, SLC4A5,
DLG4, IL17RE, ENSG00000225969, CDC25A, MIR3926-2, RGS2, PLEKHH1, H3P42, TM7SF3, PARP9, AKTIP, ASB7, RPS21, AP001972.2, AC005606.2, NSUN4, ENSG00000240875, SLC12A4, TIMMDC1, ENSG00000251569, RPS23, MVB12B, PDXP, STK25, SP2,
CISD3, NISCH, RHBDF1, TUBE1, AC012306.2, APPL2, EPN1, KCTD1, CLDN1, FYB1, FRAT1, CLK1, DCBLD2, PARGP1, ENSG00000273341, SULF2, MIR6781, B3GLCT, LINC02610, MED22, SLC44A3-AS1, MAPK6-DT, AIRIM, IFIT3, PRRT2,
ENSG00000232117, TAF3, ANG, GREM2, PPIL6, ARHGDIB, PRKX, USP8, LACTB2, OSBPL9, UBE2V2, CCND2, TMEM147-AS1, ENSG00000250264, SNX33, TERF1, IFI44L, CNIH4, ENSG00000141858, EEF2K, HROB, INTS2, ZWILCH, Z97198.1, KRT8,
MRPL51, STYXL1, ZNRF2, ENSG00000234626, ARFGEF2, TRAV12-2, LINC00543, TMUB2, AC007601.2, DVL3, ENSG00000283321, AGPS, PHTF1, SMKR1, KIF5C, ENSG00000254638, ENSG00000233975, TSEN2, TRIP10, MYL11, CSNK1G2, SNAPC3, AC091212.1, CCDC30, MGMT,
GPX5, LEPROTL1, TNF, SPATA7, RPS6KC1, AC022784.6, ZNF366, PTGER4, HPS1, RWDD1, SCML4, ANXA2R, DARS1, TXNRD2, HMGCL, HNRNPU, IFT74-AS1, CD200, ERCC6L2-AS1, SERPINH1, ZNF43, PPP3CC, ENSG00000120341, ENSG00000250061, TMEM219,
GAREM1, MYO5B, GPR6, CARS1, SYS1, EMSY-DT, GMPPB, CEP72, ENSG00000260430, GAPDHP49, RNY3P11, RARS2, ACYP1, OSBP, MGAT4B, API5, TENT5A, GPRC5B, MEAK7, IGSF11, AL359711.2, FLOT1, SLC28A2-AS1, NBEAL1, ACOT11,
MTNAP1, GLB1, MAP3K8, SH2D3C, ZNF19, SLC25A44, KCNIP1-AS1, ENSG00000277427, CSRNP1, CELF6, NPHP4, SLC2A8, ENSG00000238141, MED18, SPATA24, LINC02552, PINX1, SNORD118, ERCC4, SPIN3, CERS6, ENSG00000279157, Vault, ABT1, CXXC1,
AKT1S1, STAT4-AS1, MPV17, ENSG00000197943, ENSG00000227508, ARID5A, EEF1B2, PIP5KL1, CFH, MTX3, CCDC74B, ENSG00000225979, AMMECR1, CUX1, ZNF892, ZNF528, TRBV12-5, WBP11, MT1X, ZNF689, PDCD6IP, ZNF708, EMC4, RAP1GAP, PITPNM2,
TRAJ35, PPM1L, ENSG00000264538, ZNF836, UBE2V1, DIS3, ZFYVE21, DMAC2, CEP89, C11orf96, USP3-AS1, LTB4R, RRAGAP1, ENSG00000236153, AL160313.1, GPN1, ENSG00000267581, ZNF606-AS1, VPS33B, FAM78A, STEAP1, RALGPS2, SNN, RAD54L, PCDHGB3,
SELENOS, MTHFD2L, CCDC142, ADGRL3, MYBBP1A, C2CD2, BASP1, REC8, CDV3, USP28, TOX, MS4A14, ENSG00000276116, CCDC92B, TANC1, FAM81B, NAA35, SHKBP1, AC004223.2, RNA5SP242, ABI2, HIST1H3C, AC093503.2, ESYT1, AL158817.1,
FLCN, ORC4, EIF3H, DDI2, KCTD15, TATDN2, KBTBD8, ETV7, SCRT2, IL2, HLTF, MIR3155A, ENSG00000255958, JUN, PITPNC1, PRKCQ, ENSG00000279799, ENSG00000260803, TRAV2, SWI5, RPL32P27, ENSG00000228242, CAP1, GMFG, ENSG00000268400,
SPNS3, PTRHD1, ELAVL1, DDX60, CCNDBP1, ENSG00000229931, ARID2, SLC68A1, ENSG00000181135, PDGFB, SNRPC, LINC03143, MFF, IGLJ5, ENSG00000246250, SSBP3, ENSG00000243501, AQP3, LINC02481, PYCR2, WDR82, ENSG00000236307, KMT2A, CCDC138, KIF20B,
OVCA2, ENSG00000248587, ENSG00000235944, NDUFV2, PHF14, POLDIP3, CBX7, AC010761.6, PRDX3, ENSG00000228293, SUPT3H, NECTIN1, TRNT1, MIR7-3HG, C3, ENSG00000258964, C9orf43, ENSG00000137843, NAA80, HPS4, ARID3B, SRSF10, AC092720.1, CLASRP, ESM1,
ENSG00000248275, ENSG00000279901, WDR53, SPCS1, PPP4R2, TPM3P9, ENSG00000253133, PRPF38A, SLU7, ZNF337, FAM76A, SIRT1, MYPOP, ENSG00000275942, PPDPF, BOLA1, RRAGC-DT, RNVU1-6, AC108463.2, EZR, LCN8, SRRM5, APLP2, MOB3A, VPS52,
SH3BGRL3, HDAC10, AKAP11, CCDC66, MIR5194, UBE2V1P4, CLEC12A, MROH6, ENSG00000223475, SPC24, IMPDH1, YPEL4, SDHC, ZPBP, KDELR3, ZNF540, CD27-AS1, CENPS-CORT, LY9, TOMM6, SMYD5, AL358790.1, DNPH1, PDE4C, SCAMP4,
SRD5A1, ENSG00000145075, ENSG00000229539, CXCL12, UBAP2, POLE3, SDCCAG8, AC244453.2, TTPAL, IFNG, LGALS1, BARX1, ZNF621, RPL36A-HNRNPH2, ZBTB44, NDUFA9, LINC02944, MIR4729, CEP131, NRN1, SF3A2, WDR4, ASF1B, DDX55, DMAP1,
GARRE1, ENSG00000268804, PTMA, PSMB5, GOLGA5, CREB3L4, CIDEB, ENDOD1, SPN, KCTD13, MAT2A, ZBTB14, ZNF18, BIN1, AL133342.1, ENSG00000272980, GHDC, AC010319.3, DRC2, NAP1L1, RAD51C, ENSG00000274760, NUP205, EIF3B, TRUB2,
FLNB, RAD21-AS1, ENSG00000230185, ENSG00000258082, GPATCH4, NOAZFP, AL139035.1, CFB, TUT1, NUDT4, HYOU1, GFI1, CCDC51, CYB5R5, ENSG00000225173, GBP4, SH3BP2, NWD1, SPIRE1, BEGAIN, CDH4-AS2, ENSG00000225039, LINC02614, ENSG00000171570, AC112907.3,
CATSPERG, PPP4R1, ENSG00000277108, NAA50P2, ANGEL2, SERTAD2, ENSG00000267395, PHF7, AP001267.1, PDP1, NMD3, ENSG00000255163, TIPRL, ZNF134, AHRR, LRRC8C, SYPL1, NT5DC1, PDHB, RPL23AP79, BRI3BP, PCGF5, AP4S1, LINC01095, SBDSP1,
PRMT5, ETNK1-DT, CRACDL, VPS4A, DNAJC27, USO1, FAM133B, TNRC18, BANF1, GIMAP1, NMRAL1, CSMD3, TIPIN, LOC124901405, RNVU1-2, FMO4, METTL25B, FURIN, ATXN1L, TRMT2A, NALT1, SYNGR3, SLC18B1, SEC23IP, WHR1,
BLOC1S2, CAND1, PDLIM4, UBFD1, LARS1, RAP2C-AS1, TRIM36, SHQ1, LOC105370887, PAQR3, SNORA21, TSPAN12, MAGEH1, CD101-AS1, PARP2, RAD51, INSIG1, AC005540.1, BICDL1, ACTR10, COL27A1, EPS15, NME6, AL122017.1, MIR4522,
TSTD3, PTGES3L, POLR3A, CALHM6, CNOT9, SLC25A15, AP001021.3, ARV1, ID2-AS1, SLX4, ENSG00000235181, ADAT2, TFCP2, VANGL2, COMMD6, SREBF2, CCNI2, FAM171A2, EXOSC1, CATIP, MTA2, MTTP, OLA1, COPS2, ATP6V1G2-DDX39B,
ZNHIT1, DNAAF5, GSDMD, ZKSCAN1, H3C4, PPID, KLHDC3, ZNF48, TRGV9, LAYN, NPAS1, RNPC3-DT, RMI1, ITGA6, ZNF253, EFNA1, SUGCT, LSM14A, ECI2, CDK5, ATP2B1-AS1, ENSG00000239985, LINC00937, ENSG00000259354, ZNF432,
PARP15, ACTRT3, COA6-AS1, SCAF8, FUZ, LOC105376060, ADCK2, OTUD4, ENSG00000256594, TRAPPC6B, CENPI, SERTAD3, ENSG00000234332, ENSG00000196741, STX11, TAF7, LBHD1, PTCD3, LLGL1, ATXN1, UQCC5, LIF-AS2, SGPL1, COLGALT1, SERINC4,
PLAC8, MSS51, ENSG00000205534, ENSG00000225975, KIAA1191, TMEM154, PSMB4, ADD1, HEMK1, INTS6-AS1, CAB39L, DENND6A-DT, NOD2, ENSG00000261420, MED20, CCDC112, ENSG00000223282, MIR3912, LINC01550, ZNF276, WDR31, ITPR1, TNRC6A, ATP6V1E2, IL2RB,
TPST1, SLC38A12, ZC4H2, MX1, NXPE3, PSMD9, PHOSPHO1, ATP6AP1, LOC124909376, JAG1, ENSG00000268061, SNORA24, INPP4B, LINC03033, AC098828.2, PLAA, AC092468.1, ZNF843, MIR185, SLC19A1, DFFA, HDAC7, CCDC85C, MYO1F, CACTIN,
UBE2I, RNF187, HASPIN, LRRC51, THNSL1, DYNC2H1, ENSG00000255508, RWDD2B, DRC3, ENSG00000239969, ZSCAN20, PITHD1, HERPUD1, SAXO2, ENSG00000220804, GPN2, CAPRIN1, CARM1, PIWIL4, COA6, GNAQ, ZNF684, DKC1, SUMO1, PCK2,
GPHN, ENSG00000181222, ASTE1, SPRYD7, SBK1, ARL6IP1, TIMCC, SLC15A4, POGLUT1, MCM8, ZNF513, MMP20, POLN, SH3GL1, AC092944.1, TCF12, TMBIM1, RPS6KA5, PMVK, CA13, SACK1G, BLTP3B, MVD, RRP8, PIGF,
ZNF367, LINC02482, ATXN2-AS, C2orf15, ARGLU1, RNF139, STRAP, ASH1L, CACNB3, GZMH, COX19, AC005972.1, CSKMT, FBXL8, ZNF56P, PTPN12, ENSG00000249240, RHOBTB2-AS1, TTC31, ZFAND2A, SLC6A6, PTPRO, RALGDS, AC134772.1, PPIEL,
CLEC17A, PAM, LOC105377155, ADGRG7, WDR35, LLGL2, ENSG00000280417, ENSG00000280280, FCGRT, AC008149.1, POU6F2, AF129075.2, SEPTIN11, POLR1F, ENSG00000279048, WDR59, TRAF2, AP000786.1, ENSG00000282278, TM7SF2, MYCBP2-AS1, CIAO2A, AC023389.1, SPAST, PPP6R1,
PER1, PPAN-P2RY11, SANBR, PRDM5, SLC16A6, F11R, ENSG00000245322, TADA2B, MISO1, ZNF398, AC114760.2, ARL5C, MLST8, MCFD2, ENSG00000269181, COBLL1, DDX59, NFXL1, FXYD6, APC, SLC36A4, SSC4D, AC023509.3, CERCAM, FOS,
ANXA2R-AS1, MRPL39, SPIN4, C10orf95-AS1, VPS37A, FOXK1, ENSG00000186369, ELK3, CDCA8, AC068418.1, SLC25A46, YBEY, ADAMTS10, SLC31A1, AC009093.2, SH2D2A, CYP51A1, SMARCE1, DPH5, TJP1, PTPN21, NREP, TMEM62, ENSG00000231294, DUT,
CTNNA1-AS1, SCN1A, SWSAP1, CRYZL1, ENSG00000270136, ADGRA2, ANKZF1, ZFP62, IPO8, PLK3, AC026471.5, VPS11, DPY30, HHATL, ATF2, ENSG00000226942, TTLL6, SYTL3, NOP14, ANKRD23, SLC7A5P1, LENG1, ITPR2, MAN1C1, MYADM,
CACNA1A, ENSG00000218018, PPP2R5D, CFAP418, C6orf120, ZNF16, TRANK1, SEPTIN7P2, RSPH1, AL731577.2, PPHLN1, USP5, SHISA9, LSM10, AL354726.1, PHLPP1, NEMF, ANXA7, JADE1, HIGD2A, MTMR9, BLOC1S3, STAG1, GLYATL1-AS1, ZNF287,
COG2, TET2, ARHGAP35, AC012358.3, YJU2, LOC105370489, DNAAF4-CCPG1, FGFR1, TBCEL, PPP2R3B, TARS1, TGFBR3L, MED14, EHBP1L1, LRRC58, RIN2, ENSG00000176700, ARMC10, AK6, CRAT, AL445645.1, ACOT7, ENSG00000214759, PVT1, MANEA-DT,
GLIS2, RNU6-653P, EIF5, CCHCR1, RPS14, ENSG00000267654, ZW10, SERTAD3-AS1, RAD50, LIPH, AKAP7, LINC01336, CCNO-DT, ENSG00000259632, SPEF2, RNU4-1, ZNF33A, NUMBL, FLT3LG, CACYBP, ARHGAP24, ZNF674, LOC124904411, AC135178.4, AL356055.1,
ZNF451, HSPA1L, SPAG9, ZNF740, TLK1, MIR1976, PIK3CA, GAS2L1, ENSG00000226048, RAP2C, MFNG, BAMBI, YME1L1, STARD13, AQR, FAM50B, AC034238.2, CSTB, CD44, EPHA10, ERH, ESF1, CCNK, EPS8L1, PRKDC,
LOC101928893, ENSG00000217801, SNORA17B, AC123595.2, MAPK6, TMEM115, GRAMD1B, BDP1, SH2D5, FRAT2, PRKAR1B, BRK1, ENSG00000259424, LIMD1, OXLD1, ENSG00000279257, NFKB1, ADPRM, PAOX, POLR3K, TULP4, ENSG00000233720, RPS27L, ENSG00000275613, MIR4505,
NEPRO-AS1, LOC391713, HEMGN, DEGS1, MSANTD2-AS1, PLAG1, SNORA13, AC117498.1, SNORD114-12, CHORDC1, ZNF792, MED4, RBM28, KCNC4-DT, LRRC37A6P, CDIN1, ABCE1, CEP41, AL442128.2, ENSG00000259467, CGB7, ANXA11, CDC25B, RRP36, SNX10,
FCF1, AL137779.1, SLC20A1, WDFY2, RNU6-993P, RACK1, TIMELESS, AC022364.1, AC011445.2, ARK2N, SLC12A2-DT, CREB1, DCAKD, TSPAN14, BTRC, AC087521.3, UQCC3, PRSS16, TTBK2, BAZ1B, PPP4C, THBS3-AS1, DHRS4, RAB21, AC137630.3,
AC011511.3, ENSG00000268510, MCUB, PDIA5, STAT3, TFG, AL137009.1, HMGB2, DYNC1H1, ENSG00000229715, SFT2D3, ERV3-1, SDAD1, TTC39B, P2RY14, SMARCD2, DHRS7, BLTP3A, STK38, ENSG00000260537, TET1, ENSG00000244573, LOC124903372, ARSL, CNNM2,
LINC00494, XKRX, ENSG00000240535, ENSG00000237025, PBX4, GDPGP1, CEP83-DT, AP5M1, NCAPG2, C12orf75-AS1, ARL2-SNX15, RAB5B, CD83, PSMD13, CCL25, LINC02453, C5orf63, CRY2, ENSG00000257808, PHGDH, GALNT4, ENSG00000230385, DRAP1, SDHAF2, ASPSCR1,
AC144836.1, ENSG00000227946, PTER, MAX, SEC22C, CCDC163, GTPBP8, STARD6, TRBV8-1, EEF1A1P23, THOC2, CAP1P2, ACSL1, PHTF2, ENSG00000238048, R3HCC1, HMGB3P4, MDH1, SNHG11, SREK1, TAF9B, C12orf43, GSS, LOC122526780, ASPHD1,
PHLDA1, SH3TC1, SNAI1, WBP4, LINC00921, TOR1AIP2, TUBGCP3, PTAFR, CHRAC1, LYRM2, APC2, RAD18, ALG14, PFKFB4, EPG5, ZNF566-AS1, MATN1-AS1, SDHAF3, TMED1, AC012213.4, CFAP126, BTBD19, BAZ2A, EHMT2, AHCYL2,
RTN1, ENSG00000282836, ZNF229, UBE2J1, ENSG00000266933, RUNX2, EML1, PRKAR1B-AS1, POLR1G, TRAPPC2, PHF6, AC067930.3, ARID4B, PRANCR, OTUB2, SIPA1L3, OGFOD1, PLSCR1, CDHR1, ZSCAN23, LOC101926907, LRRC40, PRKCH-AS1, FNDC3A, ADAM11,
MFGE8, RHEB, SYS1-DBNDD2, AURKA, UBP1, PPTC7, NME3, NEMP1, WDR6, CXCR6, RPS20P29, PIGK, BAZ1A, CYFIP2, NOTCH2NLA, ENTR1, PYGO2, PABPC1L, LRSAM1, ASGR1, ANKRD17, RPL6, HTT, SNX10-AS1, ENSG00000267750,
SLC2A4, FHIP2B, MIR6509, ENSG00000278404, NPEPPSP1, CCNH, PUM2, ENSG00000232788, MTND1P5, SLFN13, STK39, ZNF430, INPPL1, TPPP, FAM117A, AL645939.4, TCEANC2, ENSG00000182109, ISCU, NKIRAS2, TIGD6, ENSG00000234336, NPR1, GTF3C4, EPHA1,
ENSG00000262810, PIGQ, IARS2, GAA, NGDN, ADD3-AS1, ZNF674-AS1, HOOK2, DERL2, SIN3B, NEURL4, TMEM92, PRKAA1, SPG21, ENSG00000233529, AC008734.2, PRDM4, ENSG00000279446, ENSG00000260714, ADAM28, ENSG00000203441, UTP14A, CCDC121, ITLN2, MIR4665,
ESD, DDX11-AS1, SLC41A3, CDKN1B, ZNF669, USP27X-DT, SRRM3, C9orf85, ENSG00000268364, TRAM2, ZFAND3-DT, MFN2, RAB12, SNORA16A, ENSG00000267228, MESD, LRRC32, FAM131C, NAPSA, APBB2, NDUFV1, TLR6, HEXIM1, RBMS1, CSK,
CFAP91, ZNF790-AS1, TNFRSF10D, ENSG00000283352, GASK1B, MAML1, HSPA5, NONO, TRAF6, ZNF470-DT, AKAP8L, ZDHHC6, SOD2, PAF1, IGLV1-51, AC254633.1, MAP3K3, HM13, TRPC1, RNVU1-2A, CCK, SLC10A7, SRI, ENSG00000196826, AIG1,
L3MBTL1, AEBP2, RAB5C, UGCG, TNIP2, IFFO1, HYCC1, ENSG00000268133, CKAP2-DT, LOC124903956, TBL1X, ENSG00000275294, ENSG00000254454, TACO1, SIK2, MIR155HG, CCDC59, MCMBP, FADS1, PTTG1, SNORA26, BRD3, LIN7B, B4GAT1, CYB5R4,
CLPX, MED16, PKD1P6, SLCO2B1, LINC01825, PLEKHM3, MRPL32, SMC3, AK7, ENSG00000273297, PDE4DIPP6, ENSG00000237854, AF111167.1, ACER2, DONSON, ADA2, NFKBIA, RBSN, SYP, AL390195.1, CFAP70, FCHSD1, ZNF143-AS1, ENSG00000283201, TSC22D4,
STT3A-AS1, MYL12B, NPM1, MELK, ENSG00000227492, BCRP8, TAB3, C18orf32, RPL23AP7, CEACAM1, SRCAP-AS1, KIDINS220, AC242426.3, ENSG00000258469, MIR4493, HAUS5, SNAPC4, VDAC3, TACSTD2, FLYWCH1, TMEM235, ARMC1, CNN3, ANKRD13B, ZBTB41,
PEX11B, EXD2, QTGAL, PDLIM7, ENSG00000259251, ZNF721, MIR3657, PLCG1-AS1, ENSG00000235021, MRPL13, HNRNPH1, AC023830.3, SOX12, CCSER2, TBC1D10B, PABIR1, SYT17, LINC00964, OTOP2, RN7SL32P, EDRF1, ENSG00000261071, CEMIP2, AC092718.4, POPDC3,
RC3H1-DT, TMEM237, SNAP29, SNRPB2, TPD52L2, RAB24, RNU6-1158P, XPOT, PNPLA7, ZBTB33, USP34-DT, POLR2G, ATXN7L3B, ICAM5, COPZ1, MORC3, NOMO1, NUDT5, ACIN1, TADA2A, RTKN, VPS18, USP19, AC016738.1, SCOC,
LINC01431, DCXR-DT, ELL3, CEBPE, SNURF, UHRF1, SLC35F2, KPNA5, STAMBP, ENSG00000271616, CYP51A1-AS1, RNF168, H4C4, MIEN1, PPP3CB, AC132872.2, DDX27, CSF3R, NHLRC2, KIAA1586, MAP3K7, MAGT1, HDLBP, ENSG00000254979, GOLGA8B,
PSPH, ENSG00000282840, EFCAB11, EXOG, ZNF169, ELP1, CNIH3, GPAT4, FBXL4, EIF4E, RNF113A, AFF3, STXBP1, PIK3CD, SPATA13, RNF8, HAVCR2, DLEC1, IGHV6-1, IKBIP, RNF169, ENSG00000280186, GPX1, AL645608.8, PHF24,
VANGL1, WWOX, IGF2R, PYCARD-AS1, ETS1-AS1, ZHX2, AC127521.1, ENSG00000250910, DNAJB6, ENSG00000283528, GNB5, CITED2, AL357314.1, LINC01625, RUSC1-AS1, TCEA2, IMMT, RAB26, ACVR1C, ZSWIM6, ATP6V0D1-DT, CLIC5, ABI1, CHCHD10, FLVCR1,
ENSG00000272524, MRPL47, SLC2A5, AL139246.5, ENSG00000279300, ENSG00000268163, RBBP7, PARP8, TBX10, PSMB10, HERC3, MYO1C, B3GNT4, MTMR8, TRAF3IP3, SLC38A7, GPR85, CERS5, RUNX3, TSLIG3C, AL034374.1, SMG1P4, IFNGR1, STK3, ENSG00000254271,
LINC02259, FAM120AOS, NINJ2, TRIM61, DNAJC11, RPS3AP18, RNU6-312P, AC079949.1, TMEM134, PHKA2, PDCD1, DCAF1, CD22, RTF1, VPS33A, SHCBP1, RAB2A, C15orf62, MKRN1, ENSG00000276185, HTRA2, KHDC1, PAN2, ZNF26, CNNM3,
ZNF525, VSIG10, NCBP2AS2, GPR183, ENSG00000250850, KIN, GTF2I, SLC9C2, C11orf65, SFR1, RNU6-433P, ENSG00000281126, ARPC4-TTLL3, SDAD1P1, RPL3, HOMEZ, CHST11, ENSG00000243280, RSF1, ZNF227, BIN2, SETP11, LIPT2, RIC8B, LINC03057,
BAIAP2-DT, BIRC3, RPUSD3, FKBP11, SLC25A5, ENSG00000280991, TNFRSF1B, ENSG00000244627, ANKRD54, DAPK1, ENSG00000278013, ENSG00000272896, GAR1-DT, FCRL6, ZNF664, DNAJC3-DT, MARCHF6-DT, THNSL2, IQUB, AC018926.2, ERBB3, ARG2, DHX30, OGFOD2, WNT2B,
AC005920.1, ENSG00000259096, PFKFB2, EMG1, NEK7, EPB41L4B, MYG1, ENSG00000179342, GRAMD2B, AL122008.1, CABLES1, CNOT12, ENSG00000273154, H2AC21, ETHE1, TNFRSF11A, PATL1, AC005224.1, TOP3B, TMPO, PRKCI, SLC35F6, ENSG00000279430, ENSG00000206828, MROH8,
ENSG00000267144, SNHG5, TRPC6P5, ENSG00000280177, ARHGAP25, AC245140.2, FAM86C2P, SNORA17A, FEM1A, C8orf88, PARP12, DHX34, XKR6, CCDC171, AC092069.1, TOB1-AS1, CACNB2, FOXP4-AS1, ENTPD2, ARSB, BRD9, NDUFB10, GATAD2A, BANP, PML,
ENSG00000215878, RNU6-793P, NUP93, GPKOW, LRRC37A5P, PRPF6, LMTK2, SBNO2, ATG4C, DEAF1, SNHG17, MTCO3P2, IQCK, AC093010.2, RPS12, PPM1K, KARS1, ENSG00000257921, ENSG00000250330, SERTAD1, ECPAS, CHFR, FOSB, ZC3H4, LOC105375826,
PTGR3, GSEC, RPL7P44, MUS81, KLHL3, ZSCAN29, PACSIN2, NR2F1-AS1, UBXN2A, AC005884.2, RORA, MATCAP2, RNU5B-1, AC073389.1, TMEM143, GBF1, PDPR2P, IL13, NABP2, BCAS3-AS1, EFHD2, EME2, PRAME, TGFB3, DRC9,
ASB8, GPR156, MX2, TNFRSF10A-DT, PLAGL1, LINC00664, CSNK2A1, SPECC1L, TMEM208, PLEKHM1, GATAD2B, VILL, ADIPOR1, PCBP2, ENSG00000230612, ENSG00000270902, ENSG00000253720, TALDO1, CBFB, SEM1, CCDC90B, MIR548AW, DLG3, TSR2, ENSG00000268267,
UBR2, FBXW4, ZNF579, CCZ1, APOM, PSMD4, USP15, TRIM47, SCARF1, UBAP1, MTRFR, SH3GLB1, LYSMD1, COQ2, SPTY2D1, AAGAB, AL121583.1, SCARB2, NAV2, AP4B1, GAS5, ENSG00000259060, DHRS1, KLC1, FOXJ1,
EFHD1, THAP7, LINC00309, ENSG00000272663, CYB5B, NDUFA5, EIF4A3, MICU2, ENSG00000196096, ZNF444, CTDNEP1, VEZT, TMEM185B, GOLPH3, PRRG2, SLC16A7, CHD4, TAGLN2, USP9X, TYW1B, KHDRBS1, HSD17B14, C3orf70, ZNF594-DT, MEMO1P4,
LINC01852, AL136131.2, PGCKA1, GGCT, ENSG00000229097, CCDC177, ENSG00000273049, ENSG00000283138, LRP2, CFAP58-DT, KANSL1L, LINC02202, RNA5SP152, ZNF747-DT, IFI30, POP4, ACTN3, ARSA, BPNT1, FBXL16, RBM27, RPS6KB2, HMGXB4, ORAI1, ZFP37,
ENSG00000250159, MYB, BRIX1, CLDND1, DPY19L3-DT, ENSG00000253320, TRAV26-2, GTF2H3, BCAN-AS2, DHRS4L2, ENSG00000279476, IRAG2, RNU4ATAC18P, RAB11FIP5, AC009522.1, NOCT, ATPAF1, GIMAP6, PGAP2, AC006238.1, CHML, ZMIZ1, DNASE1L3, TMTC4, ZNF511-PRAP1,
NUDT7, PRCP, MRNIP-DT, LSM12, MIR1538, SMPD1, ENSG00000282988, VAMP5, CEP97, FER, EXOC6B, ITGB1BP1, C22orf39, LOC105370792, NOL10, ENSG00000281501, ARHGAP42-AS1, H2BC4, VCF2, RPL22, CCDC124, ENSG00000231793, YAP1, PLOD3, FAS,
ZNF74, ENSG00000231467, PHF19, FAM13A, RPP21, EMC8, ADIPOR2, TRIM68, ENSG00000204894, SYNE3-AS1, ZNF202, GPR176-DT, ENSG00000275033, LONRF1, MIR153-1, LOC105370777, SERINC3, AC092422.1, ENSG00000271727, AC139530.1, SKP1, LCLAT1, H2AZ2-DT, FAM76B, ENSG00000280022,
ABCG1, FAM89B, TNC, FBF1, CHTF8, MIR320A, SOAT2, KGD4, CCAT2, ARHGAP10, MAPK3, AL589843.1, DOCK8, WRAP53, VIRMA-DT, H1-9P, SH2D3A, ORC1, DDX41, SBF2-AS1, FBXO46, MATR3, ZBTB20, B4GAT1-DT, UGGT1,
LTA4H, PELO, AL355075.3, GSTO1, NAXD, ATP8A1, MYCL, ENSG00000111671, LPGAT1, PROCA1, BCAT1, ZNF653, TMSB4X, ENSG00000258982, NHSL2, ENSG00000279022, TIA1, AC011498.1, AC012574.1, CDC16, ZC3H10, BID, IVNS1ABP, AKT3, LYAR,
ZNF541, Y_RNA, CEACAM21, Z98749.1, PPP2R5A, STX18, MYD88, BUB3, PPM1K-DT, TRMT10C, FAM87B, ZNF776, RASGEF1B, PRKCSH, ZC3H3, AJ003147.2, PKIA, ATXN3, PTBP2, MIR4290, ENSG00000276784, LINC01635, MTUS2, CCNT1, PHF20,
ODAD4, ZMYM5, LACC1, MIR626, P2RX6, HTD2, NADK, NME1, DECR2, RGS16, KCTD6, FKTN, ENSG00000267484, SSRP1, ZNF22-AS1, ENSG00000254027, KDM5A, EFHB, TMEM201, OGA, INPP5D, RPSAP36, ZBTB6, CUL9, AC136475.3
